Organism: Homo sapiens
Source: Harmonizome dataset GeneRIF Biological Term Annotations
Set type: biological term
Association: gene-biological term associations from literature-supported statements describing functions of genes
Measurement: association by literature curation

Genes (68):
VEGFA, MET, MMP9, IL15, ESR2, NFKB1, OXTR, CDX2, TLR9, PAPPA, CYP19A1, CDH2, SFTPA1, FERMT2, ATP2B1, NPY, IL6, WNT7A, HSPD1, RXFP1, MLH1, UGT1A, ACKR5, MUC16, KIT,
SYNE1, NOS3, NTS, RAB43, MTNR1B, TLR8, HSPA5, PTGS2, APOA1, GALT, NOS1, NOD2, NOD1, PPARGC1A, CFTR, VIP, MALAT1, TRPV6, PCSK9, OXT, TRPC1, GJA1, UCHL1, HOXA10, MSH2,
TLR7, MARCO, HP, BSG, ESR1, ELN, SPP1, MEST, P2RX1, TAC1, SELL, POSTN, NOS2, ROCK1, DICER1, MTNR1A, FKBP4, PGR

Gene list: uterus
An organ of the female mammal for containing and usually for nourishing the young during development previous to birth. (BRENDA Tissue and Enzyme Source Ontology, BTO_0001424)
